# Diazepam

Organism: Homo sapiens
Source: Enrichr library IDG Drug Targets 2022
Set type: protein targets of a drug or compound
Resource: https://drugcentral.org/

Genes (27):
- GABRG3 (gamma-aminobutyric acid type A receptor subunit gamma3)
- GABRA2 (gamma-aminobutyric acid type A receptor subunit alpha2)
- AKR1C2 (aldo-keto reductase family 1 member C2)
- GABRG2 (gamma-aminobutyric acid type A receptor subunit gamma2)
- GABRE (gamma-aminobutyric acid type A receptor subunit epsilon)
- FABP1 (fatty acid binding protein 1)
- TSPO (translocator protein)
- GABRA3 (gamma-aminobutyric acid type A receptor subunit alpha3)
- GABRQ (gamma-aminobutyric acid type A receptor subunit theta)
- GABRA6 (gamma-aminobutyric acid type A receptor subunit alpha6)
- AKR1C3 (aldo-keto reductase family 1 member C3)
- TRHR (thyrotropin releasing hormone receptor)
- GABRP (gamma-aminobutyric acid type A receptor subunit pi)
- AKR1C1 (aldo-keto reductase family 1 member C1)
- GABRB3 (gamma-aminobutyric acid type A receptor subunit beta3)
- ADRA1A (adrenoceptor alpha 1A)
- GABRA5 (gamma-aminobutyric acid type A receptor subunit alpha5)
- BCHE (butyrylcholinesterase)
- GABRA4 (gamma-aminobutyric acid type A receptor subunit alpha4)
- GABRB1 (gamma-aminobutyric acid type A receptor subunit beta1)
- CYP3A4 (cytochrome P450 family 3 subfamily A member 4)
- ADORA3 (adenosine A3 receptor)
- GABRD (gamma-aminobutyric acid type A receptor subunit delta)
- GABRG1 (gamma-aminobutyric acid type A receptor subunit gamma1)
- GABRB2 (gamma-aminobutyric acid type A receptor subunit beta2)
- ACHE (acetylcholinesterase (Yt blood group))
- GABRA1 (gamma-aminobutyric acid type A receptor subunit alpha1)
